Organism: Homo sapiens
Source: miEAA, NPInter mature

microRNAs (83):
hsa-miR-130a-3p, hsa-miR-559, hsa-miR-548i, hsa-miR-3666, hsa-miR-545-3p, hsa-miR-520f-3p, hsa-miR-18a-3p, hsa-miR-548a-5p, hsa-miR-103a-2-5p, hsa-miR-548j-5p, hsa-miR-302d-3p, hsa-miR-520d-3p, hsa-miR-578, hsa-miR-1537-3p, hsa-miR-134-5p, hsa-miR-301b-3p, hsa-miR-524-3p, hsa-miR-553, hsa-miR-519d-3p, hsa-miR-454-3p, hsa-miR-548d-3p, hsa-miR-379-3p, hsa-miR-548b-3p, hsa-miR-372-3p, hsa-miR-190b-5p,
hsa-miR-513c-5p, hsa-miR-302a-3p, hsa-miR-451a, hsa-miR-548w, hsa-miR-4312, hsa-miR-541-3p, hsa-miR-3142, hsa-miR-196a-3p, hsa-miR-550a-5p, hsa-miR-106b-3p, hsa-miR-3118, hsa-miR-411-3p, hsa-miR-581, hsa-miR-3145-3p, hsa-miR-520b-3p, hsa-miR-3159, hsa-miR-2054, hsa-miR-643, hsa-miR-302b-3p, hsa-miR-1267, hsa-miR-373-3p, hsa-miR-520g-3p, hsa-miR-30b-3p, hsa-miR-20b-3p, hsa-miR-302e,
hsa-miR-375-3p, hsa-miR-297, hsa-miR-155-3p, hsa-miR-93-3p, hsa-miR-455-3p, hsa-miR-190a-5p, hsa-miR-548h-5p, hsa-miR-186-3p, hsa-miR-143-3p, hsa-miR-607, hsa-miR-493-3p, hsa-miR-526b-3p, hsa-miR-4295, hsa-miR-520h, hsa-miR-1244, hsa-miR-520c-3p, hsa-miR-654-3p, hsa-miR-514b-3p, hsa-miR-362-5p, hsa-miR-548c-3p, hsa-miR-18b-5p, hsa-miR-106a-3p, hsa-miR-644a, hsa-miR-130b-3p, hsa-miR-603,
hsa-miR-520a-5p, hsa-miR-567, hsa-miR-500b-5p, hsa-miR-30c-2-3p, hsa-miR-520e-3p, hsa-miR-301a-3p, hsa-miR-520d-5p, hsa-miR-30c-1-3p

microRNA set: MEF2A
